Organism: Homo sapiens
Source: Harmonizome dataset GO Cellular Component Annotations 2015
Set type: cellular component

Genes (8):
- ASPNAT (aspartate N-acetyltransferase)
- PLOD3 (procollagen-lysine,2-oxoglutarate 5-dioxygenase 3)
- RHO (rhodopsin)
- PI4KB (phosphatidylinositol 4-kinase beta)
- SUCO (SUN domain containing ossification factor)
- UBA1 (ubiquitin like modifier activating enzyme 1)
- PLOD1 (procollagen-lysine,2-oxoglutarate 5-dioxygenase 1)
- PLOD2 (procollagen-lysine,2-oxoglutarate 5-dioxygenase 2)

Gene set: rough endoplasmic reticulum membrane
The lipid bilayer surrounding the rough endoplasmic reticulum. (Gene Ontology, GO_0030867)
Link: http://amigo.geneontology.org/amigo/term/GO:0030867
